Disease: familial partial lipodystrophy type 1
Species: Xenopus laevis
Database: Alliance of Genome Resources disease annotations
Description: A familial partial lipodystrophy characterized by loss of adipose tissue that is confined to the extremities with normal or increased fat in other areas of the body.
Identifier: DOID:0070207
Synonyms: familial partial lipodystrophy, Kobberling type; familial partial lipodystrophy, Köbberling type; FPLD1
Parent terms: is a familial partial lipodystrophy
Evidence codes: IEA electronic annotation

Associated genes (2):
- notch3.S (notch 3 S homeolog): implicated via orthology, IEA based on NOTCH3 (Hsa)
- notch3.L (notch 3 L homeolog): implicated via orthology, IEA based on NOTCH3 (Hsa)
